# Zimmermann-Laband Syndrome 1

Organism: Homo sapiens
Source: Rat Genome Database disease ontology annotations
Evidence codes: IAGP association of genotype and phenotype

Genes annotated directly (1):
- KCNH1 (potassium voltage-gated channel subfamily H member 1): IAGP from ClinVar; IAGP from OMIM; IAGP from ClinVar PMID:16199547; 2 more

Identifier: DOID:9002680
Synonyms: gingival fibromatosis with abnormal fingers, fingernails, nose and ears, and splenomegaly; ZLS1
Parent terms: is a Zimmerman Laband Syndrome
